# cytoplasmic translational termination

Organism: Candida parapsilosis CDC317
Source: Gene Ontology annotations
Aspect: biological process
Evidence codes: IEA electronic annotation

The process resulting in the release of a polypeptide chain from the ribosome in the cytoplasm, usually in response to a termination codon.

Genes annotated directly (2):
- ERF1 (translation termination factor eRF1): acts upstream of or within, IEA
- SUP35 (translation termination factor GTPase eRF3): acts upstream of or within, IEA

Identifier: GO:0002184
Parent terms: is a translational termination; part of cytoplasmic translation
